Organism: Canis lupus familiaris
Source: Gene Ontology annotations
Aspect: molecular function
Evidence codes: IBA biological aspect of ancestor; IEA electronic annotation

Genes annotated directly (5):
- APMAP (adipocyte plasma membrane associated protein): enables, IEA
- CA1 (carbonic anhydrase 1): enables, IEA
- PON1 (paraoxonase 1): enables, IEA; IBA
- PON2 (paraoxonase 2): enables, IEA; IBA
- PON3 (paraoxonase 3): enables, IEA; IBA

GO term: arylesterase activity
Catalysis of the reaction: a phenyl acetate + H2O = a phenol + acetate.
Identifier: GO:0004064
Parent terms: is a carboxylic ester hydrolase activity
